# resolution of meiotic recombination intermediates

Organism: Xenopus laevis
Source: Gene Ontology annotations
Aspect: biological process
Evidence codes: IEA electronic annotation; ISS sequence or structural similarity

The cleavage and rejoining of intermediates, such as Holliday junctions, formed during meiotic recombination to produce two intact molecules in which genetic material has been exchanged.

Genes annotated directly (2):
- cenps.L (centromere protein S L homeolog): acts upstream of or within, ISS
- shoc1.L (shortage in chiasmata 1 L homeolog): acts upstream of or within, IEA

Identifier: GO:0000712
Parent terms: is a meiosis I cell cycle process; part of reciprocal meiotic recombination
